Gene set: ZUFSP human tf ARCHS4 coexpression
Species: Homo sapiens
Database: Enrichr library ARCHS4 TFs Coexp
Set type: genes whose expression correlates most with the named gene across public RNA-seq samples
Resource: http://amp.pharm.mssm.edu/archs4

Genes (299):
NDUFA5, ESD, GTF2A2, RFK, RBM45, HNRNPH1, ZNF678, SMN2, HDAC2, BTF3L4, N4BP2, SNRPA1, EMC2, POLR2K, TMEM35A, BTBD10, SUMO2, EXOSC8, CHMP5, SDCBP, ZNF708, SRGAP2C, OXR1, CASP3, LIN7C,
H2AZ1, PHACTR1, MKKS, RP11-23J9.6, SNRNP40, OBI1, TMEM116, RTCA, CCT2, CCT8, MRPL45, DNAJA1, TMEM126B, MRPL42, GOLT1B, EXOSC3, NAA15, C2orf15, MAD2L1, TBPL1, RP11-697N18.3, UBE2E3, RP11-269G24.7, AC011043.2, NUDT21,
NCBP2, TMEM128, KLHL7, HIGD1A, RAN, ABI2, RAB1A, DPY30, PSMA4, ADCYAP1, C9orf72, TAF1B, COPS8, PLRG1, QRSL1, ELMOD2, DCC, NREP, HIBCH, CD200, HLA-DPA3, AMN1, TRIAP1, IFT81, SGO2,
NDUFC2, SPCS2, RP11-15J10.1, TMEM254, PSMD14, YEATS4, AC008746.5, SBNO1, LSM5, WTAP, PTBP2, WSB1, GGPS1, CACUL1, ZNF573, GSTA4, ZNF691, MPHOSPH6, HNRNPA1, ZNF644, IDH1, TMSB15A, BZW1, SNHG33, RP11-1259L22.2,
SRP14, CSTF3, POMP, PSMA1, GABARAPL2, EIF2S1, NUDT10, TGDS, RFX3, TIGAR, POLR2KP1, RAD1, HNRNPH2, RP11-1264N5.1, DDX5, RP11-15H20.8, CALM2, MLLT11, RP11-201O14.1, DCAF13, EIF1B, COPS3, LCORL, RLIG1, DHPS,
SMIM11B, IMPA1, ZNF826P, UBE2N, PAIP2, NAE1, ZNF143, EIF5A2, SEMA6D, CYP4F24P, NDUFB6, MAGEC1, LAMTOR3, PHOSPHO2, DCTN6, MTND1P11, KIF20B, DPH6, HAUS1, NUP54, NARS2, C6orf62, EIF4E, PPIHP1, PPAT,
MAPK1IP1L, SUMO1, TIA1, YWHAQ, CTC-559E9.6, SCOC, ZNF322, ZNF738, ZNF737, DPH3, CEP15, METTL5, MORF4L2, WASF1, ATF2, ALG8, AP1AR, GNAI3, DNAAF2, ZBTB41, TBCE, COX16, MRPL47, PPP1R12BP1, TMCO1,
IFT74, ZNF770, GLO1, RMI1, TCEA1, RP11-5A11.2, AZI2, RP11-611O2.3, HACD3, RP11-598P20.3, PUDP, ZNF195, TMEM184C, SLC35A1, MORN2, DNAJC28, MORF4L1, RO60, INTS7, UNC50, PAFAH1B2, PTGES3, AASDHPPT, RAB18, BCAS2,
KPNA3, TADA1, VBP1, NIF3L1, ZNF429, C5orf58, PFDN4, AMZ2P1, LDHB, SUMO2P14, GDAP2, PSMA3, ZNF714, ACTR6, TCEAL8, RAMAC, PSMD12, EXOSC7, SOX11, TXNL1, TAF9, PFN2, EXOSC6, MRPL39, ZGRF1,
PAK1IP1, ALG6, SMARCA5, PIGF, CNOT7, SMC3, ZNF138, RP11-589M4.4, RCN2, PIBF1, THAP5, AC011841.1, GNG2, RP11-163O19.8, SNRPE, DLD, TMX1, RAD54B, LZIC, GPR19, ZNF610, EIF4EP2, ZNF816, TCP1, TSG101,
PSMB5, LHX8, CCNJ, SLC30A6, DNAJB9, CIMAP2, ANKRD46, SRP9, DTWD1, RP11-258C19.4, ANAPC4, CCDC82, CCNH, MAGEA9, LYRM2, SSB, PSPHP1, NR2C1, ZNF493, ZNF799, COPS4, HSPE1-MOB4, STMN1, EXOC5, CXADR,
TRPC7, MARCHF7, RP11-78F17.3, GEMIN2, SKP1, RNF2, BCCIP, PCMT1, MED21, ATXN10, TSN, ZNF254, CIAO2A, RBMX, UBE2D3, UBE2V2, CETN3, HNRNPA1P25, CTSLP8, CTC-338M12.13, AK6, ESCO1, BBS12, MOB4
